Gene list: GOBP_NEGATIVE_REGULATION_OF_MONOCYTE_DIFFERENTIATION
Species: Mus musculus
Database: MSigDB 2026.2.Mm, GO biological process
Description: negative regulation of monocyte differentiation
Exact source: GO:0045656

Members (7):
Hoxa7, Inpp5d, Gpr68, Myc, Zbtb46, Apcs, Cdk6
